Organism: Pseudomonas aeruginosa PAO1
Source: Gene Ontology annotations
Aspect: biological process
Evidence codes: IBA biological aspect of ancestor; IC inferred by curator; IDA direct assay; IEA electronic annotation; ISS sequence or structural similarity

Genes annotated directly (8):
- PA0938 (hypothetical protein): involved in, IDA PMID:12534470; IDA PMID:24309320
- wzx (O-antigen translocase): involved in, IDA PMID:22554073
- opr86 (outer membrane protein Opr86): involved in, IBA; IEA
- omlA (outer membrane lipoprotein OmlA): involved in, IBA; IEA
- wbpH (glycosyltransferase WbpH): involved in, ISS PMID:8939432
- wzz (O-antigen chain length regulator): involved in, IDA PMID:12534470; IDA PMID:24309320; ISS PMID:20418877
- wzy (B-band O-antigen polymerase): involved in, IDA PMID:8939432; ISS PMID:20418877
- PA2543 (hypothetical protein): involved in, IC

Genes annotated directly: involved in, IEA (7):
- bamD
- ostA (organic solvent tolerance protein OstA)
- PA3800
- PA3988 (hypothetical protein)
- PA4459 (hypothetical protein)
- PA4460 (hypothetical protein)
- surA (chaperone SurA)

GO term: Gram-negative-bacterium-type cell outer membrane assembly
The assembly of an outer membrane of the type formed in Gram-negative bacteria. This membrane is enriched in polysaccharide and protein, and the outer leaflet of the membrane contains specific lipopolysaccharide structures.
Identifier: GO:0043165
Parent terms: is a membrane assembly; part of cell envelope organization
